# positive regulation of mitotic spindle elongation

Organism: Schizosaccharomyces pombe
Source: Gene Ontology annotations
Aspect: biological process
Evidence codes: EXP inferred from experiment; IMP mutant phenotype

Any process that activates or increases the frequency, rate or extent of mitotic spindle elongation.

Genes annotated directly (2):
- clp1 (Cdc14 family protein phosphatase Clp1): involved in, IMP PMID:19686686; EXP (has input ark1) PMID:28178520
- sid2 (serine/threonine protein kinase (NDR family) Sid2): involved in, IMP PMID:23087209

Identifier: GO:1902846
Synonyms: positive regulation of spindle elongation during mitosis; up regulation of mitotic spindle elongation; up regulation of spindle elongation during mitosis; up-regulation of mitotic spindle elongation; up-regulation of spindle elongation during mitosis; upregulation of mitotic spindle elongation
Parent terms: is a regulation of mitotic spindle elongation; is a positive regulation of mitotic sister chromatid segregation
Regulates: positively regulates mitotic spindle elongation
